Disease: autosomal recessive nonsyndromic deafness 57
Species: Homo sapiens
Database: Rat Genome Database disease ontology annotations
Description: An autosomal recessive nonsyndromic deafness characterized by symmetric bilateral moderate to severe hearing loss that has material basis in homozygous or compound heterozygous mutation in the PDZD7 gene on chromosome 10q24.31.
Identifier: DOID:0111635
Synonyms: autosomal recessive deafness-57; DFNB57; HEARING LOSS, AUTOSOMAL RECESSIVE 57
Parent terms: is a autosomal recessive nonsyndromic deafness
Evidence codes: IAGP association of genotype and phenotype

Genes annotated directly (1):
- PDZD7 (PDZ domain containing 7): IAGP from ClinVar; IAGP from OMIM; IAGP from ClinVar PMID:20440071; 2 more
